Hospital Acquired Pneumonia
Homo sapiens, Harmonizome dataset DisGeNET Gene-Disease Associations

Link: https://www.disgenet.org/browser/0/1/0/C0949083
Set type: disease
Association: gene-disease associations curated from genetic association studies
Measurement: genetic association by data aggregation from genome-wide association and other genetic association studies

Genes (21):
IL17A IL6 PON1 SLC9A6 ALB CRP SFTPA2 ACACA CALCA NFYB ATP12A MAPT BCL2A1 TNF AMBP F2 UROD ATP4A ACE IL23A CYP1A1
